# PD080869

Organism: Homo sapiens
Source: Probes & Drugs

Targets (4):
- CTSB (cathepsin B): biochemical pActivity 4.92
- CTSK (cathepsin K): biochemical pActivity 8.46
- CTSL (cathepsin L): biochemical pActivity 5.6
- CTSS (cathepsin S): biochemical pActivity 5.02
